GOBP_REGULATION_OF_T_CELL_APOPTOTIC_PROCESS
Homo sapiens, MSigDB 2026.2.Hs, GO biological process

regulation of T cell apoptotic process

Exact source: GO:0070232

Members (26):
ADAM8 ARG2 BBC3 BMP4 CCL5 CD274 FADD IDO1 JAK3 LGALS16 LGALS3 LGALS9 LGALS9B LGALS9C PERP PIP PRELID1 PRKCQ PRKD2 PTCRA RIPK3 RORC ST3GAL1 TP53 TSC22D3
ZC3H8
